Disease: primary ciliary dyskinesia 17
Species: Homo sapiens
Database: Alliance of Genome Resources disease annotations
Description: A primary ciliary dyskinesia that is characterized by autosomal recessive inheritance with inner and outer dynein arm defect, early infantile onset of respiratory distress, and variable occurence of laterality defects and has material basis in homozygous mutation in the CCDC103 gene on chromosome 17q21.
Identifier: DOID:0110621
Synonyms: CILD17; primary ciliary dyskinesia 17, with or without situs inversus
Parent terms: is a primary ciliary dyskinesia
Evidence codes: IAGP association of genotype and phenotype

Associated genes (1):
- DNAAF19 (dynein axonemal assembly factor 19): implicated, IAGP
